Relations of Homo sapiens RNF17 in MSigDB transcription factor motif sets, through Pathway Commons

RNF17 has its expression controlled by CEBPA; CEBPB; CEBPD; FOXA2; FOXF2; FOXL1; FOXQ1; HNF4A; MEF2A; STAT5A; TP53.